Phenotype: no oocytes
Species: Caenorhabditis elegans
Database: WormBase phenotype annotations
Description: Hermaphrodites lack fully specialized female gametes that are competent for fertilization.
Identifier: WBPhenotype:0000291
Parent terms: is a no differentiated gametes; is a cell phenotype

Genes whose perturbation gives this phenotype (216):
- hsp-90: (RNAi) WBPaper00055030
- ect-2: (RNAi) WBPaper00038381
- ran-1: (RNAi) WBPaper00038381
- pold-2 (putative DNA polymerase delta small subunit): (RNAi) WBPaper00036019
- rps-23: (RNAi) WBPaper00038381
- his-57: (RNAi) WBPaper00038381
- H06I04.9: (RNAi) WBPaper00038381
- rpl-15: (RNAi) WBPaper00038381
- fos-1: (RNAi) WBPaper00036019
- mib-1: (allele) WB:WBVar00087745
- R05D3.12: (RNAi) WBPaper00036429
- lsm-5: (RNAi) WBPaper00038381
- iff-1: (RNAi) WBPaper00006466
- vps-4: (RNAi) WBPaper00038381
- rpl-12: (RNAi) WBPaper00038381
- inx-9: (RNAi) WBPaper00038381
- rps-29: (RNAi) WBPaper00036019
- Y48G8AL.7: (RNAi) WBPaper00038381
- rps-19: (RNAi) WBPaper00038381
- rpl-26: (RNAi) WBPaper00038381
- mek-2: (allele) WB:WBVar00241111; (RNAi) WBPaper00038381
- rps-5 (Small ribosomal subunit protein uS7): (RNAi) WBPaper00038381
- zen-4: (RNAi) WBPaper00036019
- spig-1: (RNAi) WBPaper00036429
- R11.t2 (tRNA-Tyr): (RNAi) WBPaper00036429
- fog-1: (RNAi) WBPaper00033153
- cyl-1: (RNAi) WBPaper00036429; (RNAi) WBPaper00036019
- pop-1: (RNAi) WBPaper00036019
- F10E9.4: (RNAi) WBPaper00036019
- pcf-11: (RNAi) WBPaper00038381
- unc-45: (RNAi) WBPaper00036019
- eef-1A.1: (RNAi) WBPaper00038381
- rpc-1: (RNAi) WBPaper00036019
- knl-2 (Kinetochore null protein 2): (RNAi) WBPaper00036019
- rpc-2: (RNAi) WBPaper00036019
- C03H5.10: (RNAi) WBPaper00038381
- F30A10.9: (RNAi) WBPaper00036019
- K11H12.12: (RNAi) WBPaper00038381
- txt-17 (transcellular chaperone signaling (x)cross tissue): (RNAi) WBPaper00036429
- snr-5: (RNAi) WBPaper00038381
- fem-1: (RNAi) WBPaper00033153
- gld-1: (allele) WBPaper00002113; (RNAi) WBPaper00038381
- evl-24: (allele) WB:WBVar00000211
- rps-15: (RNAi) WBPaper00038381
- vha-11: (RNAi) WBPaper00038381
- gasr-8: (RNAi) WBPaper00036429
- fbf-2: (RNAi) WBPaper00036429; (RNAi) WBPaper00002949
- evl-18: (allele) WB:WBVar00000205
- gbf-1: (RNAi) WBPaper00036019
- cdc-25.1 (M-phase inducer phosphatase cdc-25.1): (RNAi) WBPaper00038381
- baf-1: (RNAi) WBPaper00036019
- vrk-1: (RNAi) WBPaper00036429
- hsp-1: (RNAi) WBPaper00038381
- ZC434.4: (RNAi) WBPaper00038381
- ctps-1: (RNAi) WBPaper00038381
- nmy-2: (RNAi) WBPaper00038381
- smn-1 (Tudor domain-containing protein): (RNAi) WBPaper00003775
- met-2: (RNAi) WBPaper00036429
- T20B12.7 (Anamorsin homolog): (RNAi) WBPaper00036429
- mig-6: (RNAi) WBPaper00036019
- csn-6: (RNAi) WBPaper00038381
- plp-1: (allele) WBPaper00046541
- mup-4: (RNAi) WBPaper00038381
- T19A6.4: (RNAi) WBPaper00036429
- snf-10: (RNAi) WBPaper00036429
- cyb-3: (RNAi) WBPaper00038381; (RNAi) WBPaper00036019
- gpx-1: (RNAi) WBPaper00036429
- dut-1: (RNAi) WBPaper00036019
- mog-5: (RNAi) WBPaper00038381
- F28C6.11 (ncRNA): (RNAi) WBPaper00038381
- nlp-48: (RNAi) WBPaper00036429
- F57B9.8: (RNAi) WBPaper00036429
- F13C5.1: (RNAi) WBPaper00036429
- Y92C3B.4: (RNAi) WBPaper00036019
- sec-23: (RNAi) WBPaper00038381
- let-716: (RNAi) WBPaper00036429; (RNAi) WBPaper00036019
- let-92: (RNAi) WBPaper00036019
- T10B5.3: (RNAi) WBPaper00036429
- rps-8: (RNAi) WBPaper00038381
- rpl-13: (RNAi) WBPaper00038381
- fem-2: (RNAi) WBPaper00033153
- ify-1: (RNAi) WBPaper00036019
- F26E4.7: (RNAi) WBPaper00036429
- rps-27A: (RNAi) WBPaper00038381
- rps-20: (RNAi) WBPaper00038381
- gcy-33: (RNAi) WBPaper00036429
- rpn-6.1: (RNAi) WBPaper00038381; (RNAi) WBPaper00036019
- evl-15: (allele) WB:WBVar00000212
- nhr-61: (RNAi) WBPaper00036019
- rpl-11.1: (RNAi) WBPaper00036429
- ubq-2 (Ubiquitin): (RNAi) WBPaper00038381
- hars-1: (RNAi) WBPaper00038291
- rbx-1: (RNAi) WBPaper00038381
- npp-9: (RNAi) WBPaper00036019
- tomm-40: (RNAi) WBPaper00038075
- B0412.6: (RNAi) WBPaper00036019
- C52E4.12: (RNAi) WBPaper00036429
- nog-1: (RNAi) WBPaper00036019
- F02E9.3: (RNAi) WBPaper00036429
- T05G5.17: (RNAi) WBPaper00006466
- cki-1: (RNAi) WBPaper00006209
- evl-19: (allele) WB:WBVar00000188
- erfa-1: (RNAi) WBPaper00038381
- pha-4: (RNAi) WBPaper00036019
- rpa-1: (RNAi) WBPaper00036019
- uaf-1: (RNAi) WBPaper00036019
- eif-3.I: (RNAi) WBPaper00038381
- sas-5: (RNAi) WBPaper00036019
- evl-7: (allele) WB:WBVar00000198
- C48E7.1: (RNAi) WBPaper00036429
- snu-66: (RNAi) WBPaper00036019
- rho-1: (RNAi) WBPaper00038381; (RNAi) WBPaper00036019
- pri-2: (RNAi) WBPaper00036019
- rpl-10a: (RNAi) WBPaper00038381
- C47E8.t1: (RNAi) WBPaper00036429
- inx-8: (RNAi) WBPaper00038381
- rps-3A: (RNAi) WBPaper00038381
- gpr-1: (RNAi) WBPaper00036019
- F28D1.13: (RNAi) WBPaper00038381
- sys-1 (Beta-catenin homolog sys-1): (RNAi) WBPaper00036019
- W04D2.4: (RNAi) WBPaper00036429
- tbb-2: (RNAi) WBPaper00036019
- hmg-4: (RNAi) WBPaper00036429
- ruvb-2: (RNAi) WBPaper00036019
- smc-4: (RNAi) WBPaper00036429
- fbf-1: (RNAi) WBPaper00036429; (RNAi) WBPaper00002949
- K12H4.3: (RNAi) WBPaper00036429
- tba-2: (RNAi) WBPaper00036019
- rps-7: (RNAi) WBPaper00038381
- Y54E10A.10: (RNAi) WBPaper00036019
- C18D4.t1 (tRNA-Tyr): (RNAi) WBPaper00036429
- eif-2beta: (RNAi) WBPaper00038381
- prp-9 (Matrin-type domain-containing protein): (RNAi) WBPaper00036019
- inx-14: (RNAi) WBPaper00038381
- nath-10: (RNAi) WBPaper00036429; (RNAi) WBPaper00036019
- rps-9: (RNAi) WBPaper00038381
- syf-1: (RNAi) WBPaper00036019
- mppe-1: (RNAi) WBPaper00036429
- rps-26: (RNAi) WBPaper00038381
- fasn-1: (RNAi) WBPaper00038381
- mpk-1: (RNAi) WBPaper00038381; (RNAi) WBPaper00035609
- T23D8.3: (RNAi) WBPaper00036019
- rgr-1: (RNAi) WBPaper00036429
- mlt-2 (ANK_REP_REGION domain-containing protein): (RNAi) WBPaper00036019
- cct-3: (RNAi) WBPaper00036019
- B0412.7: (RNAi) WBPaper00036019
- set-22: (RNAi) WBPaper00036429
- orc-1: (RNAi) WBPaper00036019
- eif-3.C: (RNAi) WBPaper00038381
- his-61: (RNAi) WBPaper00038381
- fem-3: (RNAi) WBPaper00033153
- rbm-22: (RNAi) WBPaper00036019
- tads-1: (RNAi) WBPaper00038381
- sor-1: (RNAi) WBPaper00036019
- him-1: (RNAi) WBPaper00036019
- cye-1: (allele) WBPaper00004382
- rpl-39: (RNAi) WBPaper00038381
- C47E8.11: (RNAi) WBPaper00036429
- ZK1127.5: (RNAi) WBPaper00036429
- his-65: (RNAi) WBPaper00038381
- mtr-4: (RNAi) WBPaper00036019
- pap-1: (RNAi) WBPaper00036429
- ostb-1: (RNAi) WBPaper00038381; (RNAi) WBPaper00045573
- B0511.19: (RNAi) WBPaper00036429
- wdr-12: (RNAi) WBPaper00036429
- mff-2 (Mitochondrial fission factor): (RNAi) WBPaper00036429
- E02H1.1: (RNAi) WBPaper00036429
- chs-1: (RNAi) WBPaper00038381
- gls-1: (RNAi) WBPaper00033153
- K11H12.13: (RNAi) WBPaper00038381
- stn-1: (RNAi) WBPaper00036019
- gtf-2H1: (RNAi) WBPaper00036429
- cct-1: (RNAi) WBPaper00036019
- gpr-2 (G-protein regulator 2): (RNAi) WBPaper00036019
- trcs-2: (RNAi) WBPaper00038381
- evl-20: (allele) WB:WBVar00000193
- byn-1 (Cell adhesion protein byn-1): (RNAi) WBPaper00036429
- evl-13: (allele) WB:WBVar00000197
- rps-10: (RNAi) WBPaper00038381
- mre-11: (RNAi) WBPaper00006262
- snr-4: (RNAi) WBPaper00038381
- rpl-17: (RNAi) WBPaper00038381
- epi-1: (RNAi) WBPaper00036019
- C52E4.7: (RNAi) WBPaper00036429
- F45E12.5: (RNAi) WBPaper00036429
- lam-2: (RNAi) WBPaper00036019
- his-47 (Histone H2A): (RNAi) WBPaper00038381
- his-68: (RNAi) WBPaper00038381
- icp-1: (RNAi) WBPaper00036019
- snr-7: (RNAi) WBPaper00038381
- H06I04.8: (RNAi) WBPaper00038381
- ran-2: (RNAi) WBPaper00038381
- nst-1: (RNAi) WBPaper00036429
- xrn-2: (RNAi) WBPaper00036019
- rpsa-1: (RNAi) WBPaper00038381
- toe-1: (RNAi) WBPaper00036429
- evl-3: (allele) WB:WBVar00000189
- ned-8: (RNAi) WBPaper00038381
- bir-2: (RNAi) WBPaper00036429
- K09H11.11: (RNAi) WBPaper00036429
- rps-28 (Small ribosomal subunit protein eS28): (RNAi) WBPaper00036019
- R13A5.7: (RNAi) WBPaper00036429
- act-4: (RNAi) WBPaper00038381
- gon-1: (RNAi) WBPaper00036019
- rpl-31: (RNAi) WBPaper00038381
- cdk-1: (RNAi) WBPaper00038381; (RNAi) WBPaper00036019
- grl-17: (RNAi) WBPaper00036429
- trcs-1: (RNAi) WBPaper00038381
- F55F8.2: (RNAi) WBPaper00036429
- R11.t3: (RNAi) WBPaper00036429
- Y47G6A.9: (RNAi) WBPaper00036429
- F10E9.5: (RNAi) WBPaper00036019
- dcaf-13: (RNAi) WBPaper00036429
- lpin-1: (RNAi) WBPaper00038381
- pro-1: (RNAi) WBPaper00036019
- apc-1 (Anaphase-promoting complex subunit 1): (allele) WB:WBVar00000194
